# PMC3399428 F2

Organism: Homo sapiens
Source: Enrichr library PFOCR Pathways 2023
Set type: genes read from a pathway figure of a published paper
Resource: https://pfocr.wikipathways.org/

Genes (10):
FAS, FRMD6, LATS1, LATS2, MST1, NF2, RAF1, SAV1, TAFAZZIN, TEF

Study: PMC3399428
